Organism: Mus musculus
Source: TFLink, small-scale evidence

Targets (1):
- Cdk2 (cyclin dependent kinase 2): inferred by curator [TRRUST]; PMID 19117947, 29087512

Transcription factor: Dpep3 (dipeptidase 3)
